Organism: Saccharomyces cerevisiae S288C
Source: Alliance of Genome Resources disease annotations
Evidence codes: IMP mutant phenotype; ISS sequence or structural similarity

Associated genes (1):
- PUP1 (proteasome core particle subunit beta 2): implicated, IMP PMID:40140419; ISS based on PSMB10 (Hsa) PMID:40140419

Disease: Omenn syndrome
A severe combined immunodeficiency that has material basis in the RAG1 and RAG2 genes on chromosome 11p and the Artemis gene on chromosome 10p. It is characterized by erythroderma, desquamation, alopecia, chronic diarrhea, failure to thrive, lymphadenopathy, and hepatosplenomegaly.
Identifier: DOID:0060010
Synonyms: combined immunodeficiency with hypereosinophilia; familial reticuloendotheliosis, with eosinophilia; Omenn's syndrome; Omenns syndrome; severe combined immunodeficiency with hypereosinophilia
Parent terms: is a syndrome; is a severe combined immunodeficiency; is a Eosinophilia
